# NKX2-5 (NK2 homeobox 5)

Organism: Homo sapiens
Source: ChEA3 tissue library, liver
Content: genes co-expressed with the factor in samples of this tissue

Co-expressed genes (300):
VDAC1P13, RP11-501C14.7, PAICSP6, OVOL3, PHB1P6, IFNWP15, CTD-2535L24.2, AC012066.1, RP4-595K12.2, RP11-546M4.1, RP11-107C10.1, AC013410.1, ALDH7A1P2, OR5AW1P, RPL23AP29, MTHFD2P6, PPATP1, AC009303.3, TAS2R39, AC073150.6, TPT1P8, DDX3P2, RP11-174O3.4, PPP2R2DP1, AC007386.3,
RPS20P1, RP11-576C12.1, EIF4HP1, OR1L6, RP11-109M19.4, AC017028.1, NIP7P2, CTA-313A17.2, RP4-669B10.6, RP11-374M1.10, RP11-520B13.8, RP11-731D1.3, THAP12P4, CCT7P2, RP11-759A9.2, GTF3AP5, RP11-50B3.1, GPRC5D, RIMKLBP1, RP11-263I1.1, RP11-159H10.1, ENPP7P12, CTD-2060C23.1, SPCS2P3, AC018442.1,
PEG3, AC009948.7, AC093850.1, UGT1A12P, RPL23AP35, HNRNPA1P16, AC006960.5, HYDIN2, CTBP2P7, RP11-109L13.5, CTAGE12P, NT5C1B-RDH14, AC138645.2, MTCO1P30, AC007041.2, RPL6P2, BNIP3P27, SETP21, DNAH17, RP11-393N21.1, RPL5P16, PMFBP1, RP5-972B16.2, RPL12P10, RSPH6A,
RPS6P22, CNN2P6, RP11-241F15.5, TEAD4, NKD1, RP11-290L7.3, OR2AE1, SMARCA4, CTC-559E9.9, RELN, HMGN1P28, PARD3B, RP1-96H9.5, MTCO1P1, HMGN1P12, PTMAP1, MTCO1P31, RPS3P7, AC004945.1, AC017079.3, SPDYE4, RP11-645C24.6, TPM3P7, HMGA1P8, AC009961.5,
ISL2, AC104058.1, RPL7P14, KCNV2, RP11-74E24.2, RPL5P14, DYNLT3P2, ZNF705D, SDHDP2, SRP68P1, CTC-398G3.6, IFNNP, ENPP7P14, AC006355.3, AC073109.2, MIA, RP11-525G12.1, CTD-3199J23.6, RP11-844P9.4, AC003006.7, RPL35P3, RP11-614F17.1, NOB1, TTLL4, CICP22,
RP3-400B16.2, MAP4K4, CTD-2138O14.1, AC109829.1, RP11-142I2.1, PVALEF, RPL23AP90, LL0XNC01-39B3.1, RRP1, PSMC1P9, RP11-460N11.2, RPL5P7, RAET1K, SEPTIN10P1, CHST10, CTB-79E8.3, LMNB2, SPATA31D5P, POLHP1, GAPDHP47, TMEM252, CBX2, CTC-471F3.5, AC018892.9, SNX18P12,
KATNBL1P6, RP11-505K9.3, RP11-792A8.1, MORF4L1P5, GTF2IP14, TNFSF9, DGAT2L7P, HOXA3, ATP5MC1P3, YBX1P8, COL9A3, TUBB4BP2, RP4-733B9.1, VPS54, RP11-307E17.9, CTD-2007H13.1, COX5BP3, CLDN24, AC127070.1, CCDC137, SPATA31H1, RP11-666O2.5, NPM1P40, CYP2W1, ROCK2,
FSCN1, NANOGP4, EHMT2, GALR2, ERICH3, TTC23L, ZSCAN5B, NEUROG2, SEPTIN14P8, OR2A2, MYBBP1A, AC004854.5, CYCSP6, AC003682.17, GJA1P1, AC013410.2, RP11-674I16.1, RP11-346C16.2, AC064836.3, RPTOR, GS1-124K5.9, SCAND3P1, MTRNR2L7, RP11-216L13.21, LRP8,
RP11-530A18.1, NXPH3, CTB-50L17.10, DHX37, RPL23AP32, PRMT1, RP11-1084J3.3, POLR1A, CD320, BARHL1, RBM33, GBX2, RABL6, TFAP4, CDRT15P5, RP11-5A11.2, RPL31P54, CRLF1, RP11-433P17.1, RPSAP66, ALYREF, AC018867.1, CTD-2272D18.2, ANKRD18CP, ATP6V0E1P1,
RP1-138B7.6, CLEC19A, CEP170P1, SMARCE1P6, MCFD2P1, PRAMEF19, MNX1, PDCL3P5, BRD9, NLE1, TMEM221, RP11-12A20.10, RRP1B, RP11-144L1.8, EFTUD2, TMEM59L, VTI1BP2, SETD1A, MKRN5P, RP13-254B10.1, NHEJ1, RP11-995C19.2, VN1R80P, GOLGA2P9, PRDM12,
RANBP3, KCTD9P5, FRAS1, RP11-798G7.4, RP11-379K17.9, RP11-288G3.3, CCT7, ERCC2, CSNK1G2, DLL3, RP11-102M11.1, SNX18P3, GATA2, ALDOA, ZFP64, RP11-144C15.1, FAM194C, TCOF1, MTND2P13, MTND6P15, FIGN, PRPF6, DGKK, BAZ2B, ANKRD11,
RP11-46A10.6, AC009336.19, CCDC86, RP11-72B4.2, STK32C, RP11-30B1.1, RP11-298C3.2, OR10V3P, SNX18P1Y, CTB-54O9.9, SLC25A6, HMGB1P16, THAP12P2, GCSHP4, RP11-153M7.1, RBM22P4, NOP2, WDR4, CEP131, RPS3AP29, RP11-504G3.4, NUCLEOLIN, R3HDM1, DHX33, RPL18A
